Term: myelocyte
Species: Homo sapiens
Database: TISSUES (Jensen lab), knowledge channel; confidence from 1 to 5
Description: A bone-marrow cell: especially: a motile cell with cytoplasmic granules that gives rise to the blood granulocytes and occurs abnormally in the circulating blood (as in myelogenous leukemia).
Identifier: BTO:0000734
Aspect: BrendaTissueOBO

Genes annotated directly (1):
- RNASE3 (ribonuclease A family member 3): confidence 4, UniProtKB-RC
